# reproductive system morphology variant

Organism: Caenorhabditis elegans
Source: WormBase phenotype annotations
Further genes annotated only to more specific terms: 1409

Any variations in the form, structure or composition of a set of interacting or interdependent entities forming the reproductive system, compared to control. The reproductive system is involved in the generation of progeny which contain genetic material inherited from the parents.

Genes whose perturbation gives this phenotype (7):
- atx-2 (Ataxin-2 homolog;Sm domain-containing protein): (RNAi) WBPaper00024364
- tln-1 (FERM domain-containing protein;I/LWEQ domain-containing protein;Talin central domain-containing protein): (RNAi) WBPaper00006281
- D2045.5 (non-specific serine/threonine protein kinase): (RNAi) WBPaper00024364
- cki-1 (Cyclin-dependent kinase inhibitor 1): (RNAi) WBPaper00003201
- let-413 (PDZ domain-containing protein;Protein Scribble homolog let-413): (RNAi) WBPaper00032467
- gck-1 (Germinal center kinase 1;non-specific serine/threonine protein kinase): (RNAi) WBPaper00005453
- pab-1 (Polyadenylate-binding protein): (RNAi) WBPaper00024364

Identifier: WBPhenotype:0000605
Parent terms: is a organ system morphology variant
Child terms with annotated genes: connection of gonad variant (3); cloacal morphology variant (5); male reproductive system morphology variant (1); hermaphrodite reproductive system morphology variant (913); gonad morphology variant (689)
